furrow
Homo sapiens, Harmonizome dataset GeneRIF Biological Term Annotations

A furrow that may be found on the cell surface. Examples are the cleavage furrow observed during cytokinesis in animal cells, and the cingulum and sulcus found in some dinoflagellates. (Gene Ontology, GO_0097610)

Set type: biological term
Association: gene-biological term associations from literature-supported statements describing functions of genes
Measurement: association by literature curation

Genes (26):
- SVIL (supervillin)
- RAB21 (RAB21, member RAS oncogene family)
- HRAS (HRas proto-oncogene, GTPase)
- ARF6 (ARF GTPase 6)
- KIF20A (kinesin family member 20A)
- RACGAP1 (Rac GTPase activating protein 1)
- LIMA1 (LIM domain and actin binding 1)
- PKP4 (plakophilin 4)
- RHOA (ras homolog family member A)
- RAB11FIP3 (RAB11 family interacting protein 3)
- ARHGAP35 (Rho GTPase activating protein 35)
- PSD (pleckstrin and Sec7 domain containing)
- MYH10 (myosin heavy chain 10)
- PLK1 (polo like kinase 1)
- CALM1 (calmodulin 1)
- ROCK2 (Rho associated coiled-coil containing protein kinase 2)
- ANLN (anillin, actin binding protein)
- PLCB1 (phospholipase C beta 1)
- KIF23 (kinesin family member 23)
- MED25 (mediator complex subunit 25)
- AURKB (aurora kinase B)
- IKBKG (inhibitor of nuclear factor kappa B kinase regulatory subunit gamma)
- RPS6KA1 (ribosomal protein S6 kinase A1)
- ECT2 (epithelial cell transforming 2)
- PITPNM1 (phosphatidylinositol transfer protein membrane associated 1)
- PLCD1 (phospholipase C delta 1)
